microRNA set: ACOT8
Species: Homo sapiens
Database: miEAA, miRTarBase mature

microRNAs (2):
hsa-miR-16-5p hsa-miR-335-5p
